hsa-miR-4523
Homo sapiens, Harmonizome dataset TargetScan Predicted Conserved microRNA Targets

Link: http://www.targetscan.org/cgi-bin/targetscan/vert_70/targetscan.cgi?mirg=hsa-miR-4523
Set type: microRNA
Association: target gene-microRNA associations predicted using conserved miRNA seed sequences
Measurement: association by computational motif search

Genes (9):
ACVR1B, EBF1, SMG1, DMRTA2, CBX6, MYT1L, MARK2, CTNND1, KPNA1
